# aortic endothelial cell line

Organism: Homo sapiens
Source: Harmonizome dataset TISSUES Text-mining Tissue Protein Expression Evidence Scores
Set type: tissue
Association: protein-tissue associations from automated text-mining of biomedical literature
Measurement: association by text-mining

Genes (423):
NOS3, KNG1, VCAM1, PCDH8, EDN1, FGF2, SELE, ICAM1, AKT1, OLR1, TNF, SOD2, FN1, PLG, KDR, DECR1, GUCY2C, NPR1, CCL2, F3, JUN, CAV1, CAT, SERPINE1, DNM1,
NOX4, ALB, VEGFA, RAC3, RAC1, CDH5, THBD, TGFB1, INS, FGF1, MBTPS1, PTGIR, VWF, HMOX1, CASP3, COL8A1, CXCL8, PLAT, CALM3, CALM2, CALM1, SDC2, FLT1, NFKBIA, APOE,
LPL, IL1B, CADM1, ACE, COL8A2, CRP, PTGS2, SRC, PLA2G1B, STK11, P2RY2, SEBOX, PDGFB, PPARA, PGF, PDGFA, CD59, CAMKK2, MAPK14, NPPA, CD55, SELP, HSP90AA1, CD44, PTGS1,
INSR, PPIL1, SERPINC1, MAPK8, GJA4, CD46, THBS1, ECE1, CYP2J2, NOX5, NPPC, LDLR, PLAU, LIPG, GGTA1P, RAC2, ATIC, PPARG, PXN, CSK, ARB2A, VCL, MMP2, APOA1, ANXA5,
GJA1, AKR1B1, FOXO1, PTGIS, CYBA, GLRX, ACO2, CNGA2, NRP1, IL6, LYVE1, PSMC6, XDH, TERF2IP, TXN, GPX1, HSPA4, FGFR1, COL18A1, PARP1, IRS1, F8, DNAH8, TEAD4, ADM,
AGER, PCLAF, MMP14, RHOBTB1, RAP2B, METAP2, LGALS7, RAB1B, SOD3, SAR1A, ARF3, CRK, AKT1S1, NOX1, LOX, SDHAF2, GRB2, PDGFRB, UBXN11, PTPA, ESR1, TNFRSF6B, GATA2, HMGCR, ZKSCAN1,
F9, PIGF, HBA1, EGR1, TFPI, PTPN3, SIRT1, HBA2, PPP2R2C, ARHGEF12, UCP1, MMP9, GPX4, IL1A, GPX5, PTPN11, BGN, GCH1, CTSV, SYNE3, IGF1, CHAC1, PI3, MMP1, ITGA4,
ZNF23, GAPDH, NFE2L2, ITGB2, TLR4, ATF3, MARCHF6, SERPINE2, IRF1, TNFRSF1A, MME, PROCR, LPA, KCNJ2, S1PR1, UCP2, ELANE, TRPC5, ATR, PDE9A, THOP1, THBS2, PRSS23, GPR45, TJP1,
MPZL1, ESAM, STAT3, MAPK3, PF4, SUCLG2, ACTN1, ITGB8, IKBKB, ITGB6, BAX, TP53, TRPC4, NCF4, RHOT1, GSTA3, FIS1, GSTA2, GSTA4, GSTA1, JAK2, NOS1, ADAMTS12, ITGB7, P4HB,
TF, SHC2, RNASEH2A, MSMO1, LGALS3, TRPC3, TCIM, GLO1, HMGB1, FOS, MIR217, SMPD2, MIR146A, SERPINA12, DGKE, PFDN4, MMACHC, NOS2, HDGF, HIF1A, AAMP, GSK3B, CSN3, MAPK9, OCLN,
DNTT, APOA2, ESM1, DDAH1, VASP, ANPEP, MYLK3, SORL1, EIF3E, INPP5J, SGSM3, ENOX1, HPSE, MYLK, RELA, PGAP3, CIC, S100A4, UCN2, DUSP16, ASS1, NASP, ITGB4, HSPA14, JUP,
BCL2, PROC, GLB1, CRHR2, ITPR3, KCNJ14, SCARB1, CROCC, PLCG1, PRDX5, ITGAM, CREB1, ITGB3, FRS2, RHOBTB2, PIGT, HLA-G, NRP2, CD86, FDPS, SLC5A1, CTLA4, CDK20, CXCL3, TLR2,
PON2, MAPK11, ARG2, MAEA, RND1, ECHS1, HLA-E, EMCN, AP1AR, ABCG1, RHOD, GET1, NT5C2, RND3, ITGAL, S100A12, NSF, FKBP7, FKBP9, AGTR2, FKBP6, BTRC, CREG1, SHB, CYBB,
GDF2, FKBP3, MASP2, CD80, SIRT3, RCN1, RHOQ, F2R, SH2B3, ANGPTL1, MARCKS, LAMA1, FYN, C1QTNF12, CTF1, AGAP3, TXNIP, FUT9, TPGS2, GNAQ, CXCL2, MT1G, RFK, SYK, MDK,
LPCAT2, FOXO3, AVIL, XBP1, PLGLB1, EEF2, ULBP1, SUPT20H, KLRD1, ASL, CYP20A1, SERPINF2, LAMB1, LYPLA1, CTSS, IRAK1, PTK2, FUT5, FKBP10, CHD4, HLA-DPB1, AADACL3, TGS1, CYS1, WNT2,
LXN, HLA-B, SLC25A4, SPARCL1, DCN, RPS2, SRF, UTS2R, THBS3, FST, SAA2, HNRNPD, MIR214, EPS15, ALDH1A3, BCL2L1, STX11, CNN1, SELPLG, RRAS2, HDAC3, MCAM, TNFRSF1B, TFRC, HRG,
NNAT, ACTR2, PDE2A, ANXA1, CTSK, MGP, ARG1, ALDH2, NHERF2, EDN3, GAB1, CD4, IFT27, F5, HLA-DOB, PTGES, COLEC12, PTGDS, FKBP2, PPBP, ZFP36, CDK5, RTKN
